# PE(20:3(5Z,8Z,11Z)/20:3(8Z,11Z,14Z))

Organism: Homo sapiens
Source: Harmonizome dataset HMDB Metabolites of Enzymes
Set type: metabolite
Association: protein-metabolite associations by manual literature curation
Measurement: association by literature curation

Genes (42):
- ABHD4 (abhydrolase domain containing 4, N-acyl phospholipase B)
- ATP10A (ATPase phospholipid transporting 10A (putative))
- ATP10B (ATPase phospholipid transporting 10B (putative))
- ATP10D (ATPase phospholipid transporting 10D (putative))
- ATP11A (ATPase phospholipid transporting 11A)
- ATP11B (ATPase phospholipid transporting 11B (putative))
- ATP11C (ATPase phospholipid transporting 11C (ATP11C blood group))
- ATP8A1 (ATPase phospholipid transporting 8A1)
- ATP8A2 (ATPase phospholipid transporting 8A2)
- ATP8B1 (ATPase phospholipid transporting 8B1)
- ATP8B2 (ATPase phospholipid transporting 8B2)
- ATP8B3 (ATPase phospholipid transporting 8B3)
- ATP8B4 (ATPase phospholipid transporting 8B4 (putative))
- ATP9A (ATPase phospholipid transporting 9A)
- CEPT1 (choline/ethanolamine phosphotransferase 1)
- NAPEPLD (N-acyl phosphatidylethanolamine phospholipase D)
- PEBP1 (phosphatidylethanolamine binding protein 1)
- PEBP4 (phosphatidylethanolamine binding protein 4)
- PEMT (phosphatidylethanolamine N-methyltransferase)
- PISD (phosphatidylserine decarboxylase)
- PLA2G10 (phospholipase A2 group X)
- PLA2G12B (phospholipase A2 group XIIB)
- PLA2G1B (phospholipase A2 group IB)
- PLA2G2D (phospholipase A2 group IID)
- PLA2G2E (phospholipase A2 group IIE)
- PLA2G2F (phospholipase A2 group IIF)
- PLA2G3 (phospholipase A2 group III)
- PLA2G4A (phospholipase A2 group IVA)
- PLA2G4B (phospholipase A2 group IVB)
- PLA2G5 (phospholipase A2 group V)
- PLA2G6 (phospholipase A2 group VI)
- PLD1 (phospholipase D1)
- PLD2 (phospholipase D2)
- PLD3 (phospholipase D family member 3)
- PLD4 (phospholipase D family member 4)
- PLSCR1 (phospholipid scramblase 1)
- PLSCR2 (phospholipid scramblase 2)
- PLSCR3 (phospholipid scramblase 3)
- PLSCR4 (phospholipid scramblase 4)
- PLSCR5 (phospholipid scramblase family member 5)
- PLTP (phospholipid transfer protein)
- SELENOI (selenoprotein I)

Link: http://www.hmdb.ca/metabolites/HMDB09332
